Organism: Homo sapiens
Source: Harmonizome dataset HPO Gene-Disease Associations
Set type: phenotype
Association: gene-phenotype associations by mapping disease genes to disease phenotypes
Measurement: association by data aggregation

Genes (72):
- FBN1 (fibrillin 1)
- RAPSN (receptor associated protein of the synapse)
- PGAP3 (post-GPI attachment to proteins phospholipase 3)
- PIGV (phosphatidylinositol glycan anchor biosynthesis class V)
- SLX4 (SLX4 structure-specific endonuclease subunit)
- MED12 (mediator complex subunit 12)
- OBSL1 (obscurin like cytoskeletal adaptor 1)
- AP4E1 (adaptor related protein complex 4 subunit epsilon 1)
- TBX1 (T-box transcription factor 1)
- CASK (calcium/calmodulin dependent serine protein kinase)
- TWIST2 (twist family bHLH transcription factor 2)
- KDM6A (lysine demethylase 6A)
- EFEMP2 (EGF-like fibulin extracellular matrix protein 2)
- KPTN (kaptin, actin binding protein)
- ECE1 (endothelin converting enzyme 1)
- DOK7 (docking protein 7)
- BCOR (BCL6 corepressor)
- ZSWIM6 (zinc finger SWIM-type containing 6)
- TGIF1 (TGFB induced factor homeobox 1)
- ECEL1 (endothelin converting enzyme like 1)
- DOCK6 (dedicator of cytokinesis 6)
- MYCN (MYCN proto-oncogene, bHLH transcription factor)
- TFAP2A (transcription factor AP-2 alpha)
- SATB2 (SATB homeobox 2)
- SMARCAL1 (SNF2 related chromatin remodeling annealing helicase 1)
- ALX3 (ALX homeobox 3)
- NRAS (NRAS proto-oncogene, GTPase)
- TBC1D24 (TBC1 domain family member 24)
- TFAP2B (transcription factor AP-2 beta)
- KIFBP (kinesin family binding protein)
- AP4S1 (adaptor related protein complex 4 subunit sigma 1)
- CPT2 (carnitine palmitoyltransferase 2)
- FREM1 (FRAS1 related extracellular matrix 1)
- CILK1 (ciliogenesis associated kinase 1)
- PTCH1 (patched 1)
- ALX4 (ALX homeobox 4)
- MMP2 (matrix metallopeptidase 2)
- PORCN (porcupine O-acyltransferase)
- FLNB (filamin B)
- LRP2 (LDL receptor related protein 2)
- TP63 (tumor protein p63)
- CAMTA1 (calmodulin binding transcription activator 1)
- ATRX (ATRX chromatin remodeler)
- ARID1B (AT-rich interaction domain 1B)
- SHANK3 (SH3 and multiple ankyrin repeat domains 3)
- PRKAR1A (protein kinase cAMP-dependent type I regulatory subunit alpha)
- ADAMTS18 (ADAM metallopeptidase with thrombospondin type 1 motif 18)
- COL2A1 (collagen type II alpha 1 chain)
- SNIP1 (Smad nuclear interacting protein 1)
- SRD5A3 (steroid 5 alpha-reductase 3)
- KANSL1 (KAT8 regulatory NSL complex subunit 1)
- ALG3 (ALG3 alpha-1,3- mannosyltransferase)
- RNF135 (ring finger protein 135)
- COLEC11 (collectin subfamily member 11)
- EFNB1 (ephrin B1)
- ZEB2 (zinc finger E-box binding homeobox 2)
- DOCK7 (dedicator of cytokinesis 7)
- RARB (retinoic acid receptor beta)
- PQBP1 (polyglutamine binding protein 1)
- KMT2D (lysine methyltransferase 2D)
- IDUA (alpha-L-iduronidase)
- BRAF (B-Raf proto-oncogene, serine/threonine kinase)
- KIF11 (kinesin family member 11)
- HDAC8 (histone deacetylase 8)
- PIGO (phosphatidylinositol glycan anchor biosynthesis class O)
- KCNJ2 (potassium inwardly rectifying channel subfamily J member 2)
- HDAC4 (histone deacetylase 4)
- RAB3GAP2 (RAB3 GTPase activating non-catalytic protein subunit 2)
- MBD5 (methyl-CpG binding domain protein 5)
- AGL (amylo-alpha-1,6-glucosidase and 4-alpha-glucanotransferase)
- COL11A2 (collagen type XI alpha 2 chain)
- PTPRF (protein tyrosine phosphatase receptor type F)

Gene set: abnormality of the nasal tip
An abnormality of the nasal tip. (Human Phenotype Ontology, HP_0000436)
Link: http://compbio.charite.de/hpoweb/showterm?id=HP:0000436
